phospholipase C/protein kinase C signal transduction
Gallus gallus, Gene Ontology annotations

An intracellular signaling cassette that starts with activation of phospholipase C (PLC) activity and ends with the activation of protein kinase C (PKC). PLC produces inositol 1,4,5-trisphosphate (IP3) and diacylglycerol (DAG). IP3 regulates the opening of calcium channels in intracellular calcium store, leading to the release of calcium into the cytosol. Calcium and DAG activate protein kinase C (PKC), which in turn activates downstream effectors. This cassette is often part of the phospholipase C-activating G protein-coupled receptor signaling pathway.

Identifier: GO:0141212
Synonyms: PLC/PKC signaling; PLC/PKC/PKD signaling
Parent terms: is a intracellular signaling cassette
Aspect: biological process
Evidence codes: IEA electronic annotation

Genes annotated directly (2):
- DGKH (diacylglycerol kinase eta): involved in, IEA
- PLCD1 (phospholipase C delta 1): involved in, IEA
